Prr18
Mus musculus, miEAA, miRTarBase mature

microRNAs (3):
mmu-miR-126a-5p, mmu-miR-362-5p, mmu-miR-703
